# Neurotrophin signaling pathway

Organism: Homo sapiens
Source: miEAA, miRPathDB KEGG mature

microRNAs (102):
hsa-miR-146b-5p, hsa-miR-5692b, hsa-miR-3927-5p, hsa-miR-185-5p, hsa-miR-132-3p, hsa-miR-4632-3p, hsa-miR-5572, hsa-miR-125b-5p, hsa-miR-34a-5p, hsa-miR-642b-5p, hsa-miR-422a, hsa-miR-2054, hsa-miR-369-3p, hsa-miR-424-5p, hsa-miR-21-5p, hsa-miR-184, hsa-miR-155-5p, hsa-miR-663a, hsa-miR-340-5p, hsa-miR-483-3p, hsa-miR-196b-3p, hsa-miR-29b-3p, hsa-miR-503-5p, hsa-miR-5692c, hsa-miR-124-3p,
hsa-miR-3134, hsa-miR-1268b, hsa-miR-30a-5p, hsa-miR-365a-3p, hsa-miR-218-1-3p, hsa-let-7a-5p, hsa-miR-203a-3p, hsa-miR-27a-3p, hsa-miR-15a-5p, hsa-miR-206, hsa-miR-451a, hsa-miR-4783-5p, hsa-miR-450a-2-3p, hsa-miR-891a-5p, hsa-miR-30c-5p, hsa-miR-518f-3p, hsa-miR-195-5p, hsa-miR-4711-5p, hsa-miR-892b, hsa-miR-181a-5p, hsa-miR-30e-3p, hsa-miR-4508, hsa-miR-7-5p, hsa-miR-4796-5p, hsa-miR-744-5p,
hsa-miR-497-5p, hsa-miR-139-5p, hsa-miR-204-5p, hsa-miR-1911-5p, hsa-miR-31-3p, hsa-miR-200c-3p, hsa-miR-193a-3p, hsa-miR-1255b-5p, hsa-miR-126-3p, hsa-miR-1233-5p, hsa-miR-196b-5p, hsa-miR-494-3p, hsa-miR-6722-3p, hsa-miR-1255a, hsa-miR-224-5p, hsa-miR-143-3p, hsa-miR-622, hsa-miR-203a-5p, hsa-miR-518c-3p, hsa-miR-1268a, hsa-miR-19a-3p, hsa-miR-9-3p, hsa-miR-200b-3p, hsa-miR-1-3p, hsa-miR-29c-3p,
hsa-miR-29a-3p, hsa-miR-142-5p, hsa-miR-125b-1-3p, hsa-miR-155-3p, hsa-miR-96-5p, hsa-miR-550a-3p, hsa-miR-16-5p, hsa-miR-148a-3p, hsa-miR-448, hsa-miR-125a-5p, hsa-miR-199a-5p, hsa-miR-214-3p, hsa-miR-376c-3p, hsa-miR-330-5p, hsa-miR-101-3p, hsa-miR-668-3p, hsa-miR-585-3p, hsa-miR-429, hsa-miR-146a-5p, hsa-miR-608, hsa-miR-4260, hsa-miR-1909-3p, hsa-miR-520g-5p, hsa-miR-6853-5p, hsa-miR-518b,
hsa-miR-15b-5p, hsa-miR-133b
